Organism: Homo sapiens
Source: DGIdb

Targets (8):
- ABCC4 (ATP binding cassette subfamily C member 4 (PEL blood group)): DTC
- CYP3A4 (cytochrome P450 family 3 subfamily A member 4): DTC
- CYP2C9 (cytochrome P450 family 2 subfamily C member 9): DTC
- CYP2D6 (cytochrome P450 family 2 subfamily D member 6 (gene/pseudogene)): DTC
- CYP1A2 (cytochrome P450 family 1 subfamily A member 2): DTC
- ABCC2 (ATP binding cassette subfamily C member 2): DTC
- CYP2C19 (cytochrome P450 family 2 subfamily C member 19): DTC
- ABCC3 (ATP binding cassette subfamily C member 3): DTC

Compound: CEFOPERAZONE
